Organism: Homo sapiens
Source: miEAA, Published Diseases mature

microRNAs (236):
hsa-miR-769-3p, hsa-miR-127-5p, hsa-miR-1226-3p, hsa-miR-450a-5p, hsa-miR-144-3p, hsa-miR-21-5p, hsa-miR-490-5p, hsa-let-7a-5p, hsa-miR-519e-3p, hsa-miR-137-3p, hsa-miR-26b-5p, hsa-miR-508-3p, hsa-miR-767-3p, hsa-let-7f-5p, hsa-miR-141-3p, hsa-miR-507, hsa-miR-32-5p, hsa-miR-9-3p, hsa-miR-130b-5p, hsa-miR-485-5p, hsa-miR-586, hsa-let-7g-3p, hsa-miR-21-3p, hsa-miR-301a-3p, hsa-miR-1289,
hsa-miR-519a-5p, hsa-miR-1469, hsa-miR-1206, hsa-miR-1278, hsa-miR-92b-3p, hsa-miR-105-3p, hsa-miR-26a-2-3p, hsa-miR-339-5p, hsa-let-7i-3p, hsa-miR-320a-3p, hsa-miR-1538, hsa-miR-138-5p, hsa-miR-662, hsa-miR-1251-5p, hsa-let-7g-5p, hsa-let-7b-3p, hsa-miR-496, hsa-miR-150-3p, hsa-miR-27a-3p, hsa-miR-449b-5p, hsa-miR-363-3p, hsa-miR-890, hsa-miR-1911-5p, hsa-miR-942-5p, hsa-miR-346,
hsa-miR-302c-5p, hsa-miR-148a-3p, hsa-miR-1283, hsa-miR-517a-3p, hsa-miR-892a, hsa-miR-522-5p, hsa-miR-19a-3p, hsa-miR-148b-3p, hsa-miR-675-5p, hsa-miR-934, hsa-miR-659-3p, hsa-miR-101-3p, hsa-miR-582-3p, hsa-miR-877-5p, hsa-miR-320c, hsa-miR-551b-3p, hsa-miR-484, hsa-miR-425-3p, hsa-miR-126-5p, hsa-miR-26b-3p, hsa-miR-1275, hsa-miR-10b-3p, hsa-miR-106b-5p, hsa-miR-556-5p, hsa-miR-1236-3p,
hsa-miR-626, hsa-miR-1207-5p, hsa-miR-937-3p, hsa-miR-151a-3p, hsa-miR-939-5p, hsa-miR-106a-5p, hsa-miR-574-3p, hsa-miR-1227-3p, hsa-miR-1243, hsa-miR-188-3p, hsa-miR-558, hsa-miR-193a-5p, hsa-miR-1267, hsa-miR-551a, hsa-miR-103b, hsa-miR-374a-5p, hsa-miR-328-3p, hsa-miR-106a-3p, hsa-miR-548c-3p, hsa-miR-367-3p, hsa-miR-1266-5p, hsa-miR-1270, hsa-miR-1915-3p, hsa-miR-125a-3p, hsa-miR-495-3p,
hsa-miR-29c-5p, hsa-miR-523-3p, hsa-miR-517-5p, hsa-miR-548k, hsa-miR-29b-3p, hsa-miR-18a-5p, hsa-miR-374b-5p, hsa-miR-153-3p, hsa-miR-20a-5p, hsa-miR-27a-5p, hsa-miR-193b-5p, hsa-miR-1246, hsa-miR-513c-5p, hsa-miR-549a-3p, hsa-miR-943, hsa-miR-568, hsa-miR-133a-3p, hsa-miR-17-5p, hsa-miR-1281, hsa-miR-1249-3p, hsa-miR-590-5p, hsa-miR-519b-5p, hsa-miR-1245a, hsa-miR-545-5p, hsa-miR-221-5p,
hsa-miR-708-5p, hsa-miR-1292-5p, hsa-miR-636, hsa-miR-454-3p, hsa-miR-483-3p, hsa-miR-616-3p, hsa-miR-191-5p, hsa-miR-629-3p, hsa-miR-744-5p, hsa-miR-1180-3p, hsa-miR-576-3p, hsa-miR-298, hsa-miR-320b, hsa-miR-1228-5p, hsa-miR-133b, hsa-miR-548p, hsa-miR-214-5p, hsa-miR-202-5p, hsa-miR-548i, hsa-miR-658, hsa-miR-135a-5p, hsa-miR-222-3p, hsa-miR-589-3p, hsa-miR-33b-5p, hsa-miR-1225-5p,
hsa-miR-144-5p, hsa-miR-145-3p, hsa-miR-891b, hsa-miR-302c-3p, hsa-miR-525-5p, hsa-miR-885-5p, hsa-miR-195-5p, hsa-miR-765, hsa-miR-373-3p, hsa-miR-644a, hsa-miR-126-3p, hsa-miR-29a-5p, hsa-miR-921, hsa-miR-320d, hsa-miR-625-5p, hsa-let-7e-3p, hsa-miR-660-5p, hsa-miR-607, hsa-miR-1914-3p, hsa-miR-141-5p, hsa-miR-518d-5p, hsa-miR-103a-3p, hsa-miR-96-5p, hsa-miR-204-5p, hsa-miR-423-3p,
hsa-miR-25-5p, hsa-miR-26a-5p, hsa-miR-192-3p, hsa-miR-19b-1-5p, hsa-miR-628-5p, hsa-miR-499a-5p, hsa-miR-888-5p, hsa-let-7d-3p, hsa-miR-197-3p, hsa-miR-518a-3p, hsa-miR-491-5p, hsa-miR-635, hsa-miR-1305, hsa-miR-520c-3p, hsa-miR-34a-3p, hsa-miR-637, hsa-miR-874-3p, hsa-miR-1909-5p, hsa-miR-132-5p, hsa-miR-877-3p, hsa-miR-580-3p, hsa-miR-17-3p, hsa-miR-149-5p, hsa-miR-129-1-3p, hsa-miR-33a-5p,
hsa-miR-583, hsa-miR-520e-3p, hsa-miR-135a-3p, hsa-miR-143-3p, hsa-miR-146b-3p, hsa-miR-92b-5p, hsa-miR-335-5p, hsa-miR-744-3p, hsa-miR-423-5p, hsa-miR-27b-3p, hsa-miR-147b-3p, hsa-miR-518f-5p, hsa-miR-296-5p, hsa-miR-663a, hsa-miR-664a-3p, hsa-miR-409-3p, hsa-miR-548a-3p, hsa-miR-653-5p, hsa-miR-224-5p, hsa-miR-146b-5p, hsa-miR-93-5p, hsa-miR-380-5p, hsa-miR-15b-5p, hsa-miR-93-3p, hsa-miR-766-3p,
hsa-miR-194-3p, hsa-miR-145-5p, hsa-miR-30b-5p, hsa-miR-208b-3p, hsa-miR-186-5p, hsa-miR-20b-5p, hsa-miR-604, hsa-miR-15a-3p, hsa-miR-1272, hsa-miR-455-3p, hsa-miR-24-3p

microRNA set: prostate cancer deregulated
